cardiac left ventricle formation
Canis lupus familiaris, Gene Ontology annotations

The developmental process pertaining to the initial formation of a left cardiac ventricle from unspecified parts.

Identifier: GO:0003218
Parent terms: is a cardiac ventricle formation; part of cardiac left ventricle morphogenesis
Aspect: biological process
Evidence codes: IBA biological aspect of ancestor; IEA electronic annotation

Genes annotated directly (2):
- HAND1 (heart and neural crest derivatives expressed 1): involved in, IEA
- TBX5 (T-box transcription factor 5): involved in, IBA; IEA
